Gene list: angptl2
Species: Homo sapiens
Database: Harmonizome dataset GeneRIF Biological Term Annotations
Description: angiopoietin-like 2. Angiopoietins are members of the vascular endothelial growth factor family and the only known growth factors largely specific for vascular endothelium. Angiopoietin-1, angiopoietin-2, and angiopoietin-4 participate in the formation of blood vessels. ANGPTL2 protein is a secreted glycoprotein with homology to the angiopoietins and may exert a function on endothelial cells through autocrine or paracrine action. [provided by RefSeq, Jul 2008] (NCBI Entrez Gene Database, 23452)
Set type: biological term
Association: gene-biological term associations from literature-supported statements describing functions of genes
Measurement: association by literature curation

Genes (6):
ANGPTL2, ANGPTL3, ITGA5, ITGB1, MAPK14, SYK
